amine transport
Candida albicans SC5314, Gene Ontology annotations

The directed movement of amines, including polyamines, organic compounds containing one or more amino groups, into, out of or within a cell, or between cells, by means of some agent such as a transporter or pore.

Identifier: GO:0015837
Parent terms: is a nitrogen compound transport
Aspect: biological process
Evidence codes: IBA biological aspect of ancestor

Genes annotated directly (1):
- CAALFM_CR04620CA (uncharacterized protein): involved in, IBA
